Organism: Rattus norvegicus
Source: miEAA, GO Annotations indirect mature

microRNAs (3):
- rno-miR-206-3p
- rno-miR-1-3p
- rno-miR-320-3p

microRNA set: positive regulation of cerebellar granule cell precursor proliferation (GO:0021940)
